Organism: Mus musculus
Source: TFLink, small-scale evidence

Targets (3):
- Ccnd2 (cyclin D2): inferred by curator [TRRUST]; PMID 29087512, 9339900
- Dspp (dentin sialophosphoprotein): inferred by curator [TRRUST]; PMID 20843790, 29087512
- Srebf1 (sterol regulatory element binding transcription factor 1): inferred by curator [TRRUST]; PMID 29087512, 10918064

Transcription factor: Nfyc (nuclear transcription factor-Y gamma)
